Cell cycling cells, Pituitary glands
Mus musculus, singleCellBase

Papers: PROP1-Dependent Retinoic Acid Signaling Regulates Developmental Pituitary Morphogenesis and Hormone Expression
Tissue: Pituitary glands

Markers, PMID 31913463 (2):
- Ccne1 (cyclin E1)
- Cdkn1c (cyclin dependent kinase inhibitor 1C)

Markers, PMID 31913463 (2):
Ccne1, Cdkn1c
